purine ribonucleoside diphosphate metabolic process
Escherichia coli K-12, Gene Ontology annotations

The chemical reactions and pathways involving purine ribonucleoside diphosphate, a compound consisting of a purine base linked to a ribose sugar esterified with diphosphate on the sugar.

Identifier: GO:0009179
Synonyms: purine ribonucleoside diphosphate metabolism
Parent terms: is a purine nucleoside diphosphate metabolic process; is a ribonucleoside diphosphate metabolic process
Child terms with annotated genes: purine ribonucleoside diphosphate biosynthetic process (2); purine ribonucleoside diphosphate catabolic process (15); ADP metabolic process (16); GDP metabolic process (1)
Aspect: biological process
Evidence codes: IEA electronic annotation

Genes annotated directly (1):
- gmk (guanylate kinase): involved in, IEA

Further genes annotated to more specific terms (16):
- adk (adenylate kinase)
- eno (enolase)
- fbaA (fructose-bisphosphate aldolase class II)
- gapA (glyceraldehyde-3-phosphate dehydrogenase A)
- glk (glucokinase)
- gpmA (2,3-bisphosphoglycerate-dependent phosphoglycerate mutase)
- gpmM (2,3-bisphosphoglycerate-independent phosphoglycerate mutase)
- mdh (malate dehydrogenase)
- pfkA (6-phosphofructokinase 1)
- pfkB (6-phosphofructokinase 2)
- pgi (glucose-6-phosphate isomerase)
- pgk (phosphoglycerate kinase)
- pykA (pyruvate kinase 2)
- pykF (pyruvate kinase 1)
- tpiA (triose-phosphate isomerase)
- ytjC (putative phosphatase)
